Organism: Escherichia coli K-12
Source: Gene Ontology annotations
Aspect: biological process
Evidence codes: IBA biological aspect of ancestor; IDA direct assay; IEA electronic annotation; IMP mutant phenotype

Genes annotated directly (3):
- cas1 (multifunctional nuclease Cas1): acts upstream of or within, IMP PMID:22402487 | involved in, IDA PMID:27899566; IEA; IBA
- cas2 (CRISPR-associated endoribonuclease Cas2): acts upstream of or within, IMP PMID:22402487 | involved in, IDA PMID:27899566
- casD (type I-E CRISPR system Cascade subunit CasD): involved in, IEA

Complexes and other annotated entities (1):
- Cas1-Cas2 complex: involved in, IDA PMID:27899566

GO term: maintenance of CRISPR repeat elements
Any process involved in sustaining CRISPR repeat clusters, including capture of new spacer elements, expansion or contraction of clusters, propagation of the leader sequence and repeat clusters within a genome, transfer of repeat clusters and CRISPR-associated (cas) genes to new genomes, transcription of the CRISPR repeat arrays into RNA and processing, and interaction of CRISPR/cas loci with the host genome. CRISPR (clustered regularly interspaced short palindromic repeat) elements are a family of sequence elements containing multiple direct repeats of 24-48 bp with weak dyad symmetry which are separated by regularly sized nonrepetitive spacer sequences.
Identifier: GO:0043571
Synonyms: maintenance of clustered regularly interspaced short palindromic repeat elements
Parent terms: is a maintenance of DNA repeat elements
